Solute carrier family 12 member 7 (SLC12A7)
Therapeutic Target Database, literature-reported target

Gene: SLC12A7
Synonyms: KCC4; K-Cl cotransporter 4; Electroneutral potassium-chloride cotransporter 4
Function: Mediates electroneutral potassium-chloride cotransport when activated by cell swelling. May mediate K(+) uptake into Deiters' cells in the cochlea and contribute to K(+) recycling in the inner ear. Important for the survival of cochlear outer and inner hair cells and the maintenance of the organ of Corti. May be required for basolateral Cl(-) extrusion in the kidney and contribute to renal acidification (By similarity).

Drugs by highest clinical status
Investigative: DIOA (inhibitor)
